cellular response to luteinizing hormone stimulus
Sus scrofa, Gene Ontology annotations

Any process that results in a change in state or activity of a cell (in terms of movement, secretion, enzyme production, gene expression, etc.) as a result of a luteinizing hormone stimulus.

Identifier: GO:0071373
Parent terms: is a response to luteinizing hormone; is a cellular response to gonadotropin stimulus; is a cellular response to peptide hormone stimulus
Aspect: biological process
Evidence codes: IEA electronic annotation; ISS sequence or structural similarity

Genes annotated directly (3):
- EDN1 (endothelin 1): involved in, IEA
- EDNRA (endothelin receptor type A): involved in, IEA
- LHCGR (luteinizing hormone/choriogonadotropin receptor): involved in, ISS; IEA
